GO term: telomere maintenance in response to DNA damage
Species: Macaca mulatta
Database: Gene Ontology annotations
Description: Any process that occur in response to the presence of critically short or damaged telomeres.
Identifier: GO:0043247
Synonyms: DNA damage response, telomere maintenance
Parent terms: is a telomere maintenance; is a DNA damage response
Child terms with annotated genes: protection from non-homologous end joining at telomere (5); telomere maintenance via base-excision repair (1)
Aspect: biological process
Evidence codes: IEA electronic annotation

Genes annotated directly: involved in, IEA (4):
NBN, PPP1CA, RIF1, RTEL1

Further genes annotated to more specific terms (5):
ACD, APEX1, DCLRE1B, TERF2, TERF2IP
